Gene set: Motor Cortex-cross-species cluster-Pvalb+ GABAergic Neuron 1
Species: Homo sapiens
Database: Enrichr library Azimuth 2023
Set type: marker genes of a cell type
Resource: https://azimuth.hubmapconsortium.org/

Genes (9):
- ABTB3 (ankyrin repeat and BTB domain containing 3)
- CNTNAP3 (contactin associated protein family member 3)
- DPP10 (dipeptidyl peptidase like 10)
- GULP1 (GULP PTB domain containing engulfment adaptor 1)
- PVALB (parvalbumin)
- RNF144B (ring finger protein 144B)
- TENM4 (teneurin transmembrane protein 4)
- THSD7B (thrombospondin type 1 domain containing 7B)
- TMEM132C (transmembrane protein 132C)
